Organism: Mus musculus
Source: miEAA, miRPathDB GO Biological process mature

microRNAs (2):
- mmu-miR-503-5p
- mmu-miR-664-3p

microRNA set: male genitalia development
